# paramesonephric duct of male, mesonephric portion

Organism: Mus musculus
Source: Alliance of Genome Resources curated wild-type expression
Aspect: anatomical structure

Genes expressed here (144):
- Actc1 (actin, alpha, cardiac muscle 1): (TS21, RNA in situ)
- Adamts5 (ADAM metallopeptidase with thrombospondin type 1 motif 5): (TS20, RNA in situ); (TS20, RNA in situ) PMID:21491542
- Akr1c12 (aldo-keto reductase family 1, member C12): (TS20, RNA in situ)
- Aldh1a2 (aldehyde dehydrogenase family 1, subfamily A2): (TS21, RNA in situ)
- Apcdd1 (adenomatosis polyposis coli down-regulated 1): (TS21, RNA in situ)
- Arl1 (ADP-ribosylation factor-like 1): (TS20, RNA in situ)
- Arpc1b (actin related protein 2/3 complex, subunit 1B): (TS21, RNA in situ)
- Aspn (asporin): (TS20, RNA in situ)
- Atp5mc1 (ATP synthase membrane subunit c locus 1): (TS21, RNA in situ)
- Bacc1 (BPTF associated chromatin complex component 1): (TS21, RNA in situ)
- C1qa (complement component 1, q subcomponent, alpha polypeptide): (TS20, RNA in situ)
- C1qbp (complement component 1, q subcomponent binding protein): (TS20, RNA in situ)
- C4b (complement C4B): (TS21, RNA in situ)
- Canx (calnexin): (TS21, RNA in situ)
- Carhsp1 (calcium regulated heat stable protein 1): (TS20, RNA in situ)
- Cbln4 (cerebellin 4 precursor protein): (TS20, RNA in situ) PMID:21491542; (TS20, RNA in situ); 1 more
- Cd24a (CD24a antigen): (TS21, RNA in situ); (TS21, RNA in situ) PMID:21491542
- Cd2ap (CD2-associated protein): (TS21, RNA in situ)
- Cdh11 (cadherin 11): (TS21, RNA in situ) PMID:19334288
- Cdh4 (cadherin 4): (TS20, RNA in situ); (TS20, RNA in situ) PMID:21491542
- Cdkn1a (cyclin dependent kinase inhibitor 1A): (TS21, RNA in situ); (TS21, RNA in situ) PMID:19334288
- Clp1 (CLP1, cleavage and polyadenylation factor I subunit): (TS20, RNA in situ) PMID:19334288
- Cnbp (cellular nucleic acid binding protein): (TS20, RNA in situ); (TS20, RNA in situ) PMID:19334288
- Col13a1 (collagen, type XIII, alpha 1): (TS20, RNA in situ)
- Col18a1 (collagen, type XVIII, alpha 1): (TS20, RNA in situ)
- Col6a1 (collagen, type VI, alpha 1): (TS20, RNA in situ)
- Col9a1 (collagen, type IX, alpha 1): (TS21, RNA in situ)
- Csrp1 (cysteine and glycine-rich protein 1): (TS21, RNA in situ)
- Cthrc1 (collagen triple helix repeat containing 1): (TS20, RNA in situ) PMID:21491542; (TS20, RNA in situ)
- Cyp51 (cytochrome P450, family 51): (TS20, RNA in situ)
- Dag1 (dystroglycan 1): (TS20, RNA in situ)
- Ddr2 (discoidin domain receptor family, member 2): (TS21, RNA in situ) PMID:19334288
- Dkk1 (dickkopf WNT signaling pathway inhibitor 1): (TS21, RNA in situ); (TS21, RNA in situ) PMID:21491542; 1 more
- Dlx5 (distal-less homeobox 5): (TS21, RNA in situ)
- Dnajc15 (DnaJ heat shock protein family (Hsp40) member C15): (TS21, RNA in situ)
- Dnm3os (dynamin 3, opposite strand): (TS21, RNA in situ); (TS21, RNA in situ) PMID:19334288
- Edf1 (endothelial differentiation-related factor 1): (TS21, RNA in situ)
- Egfl6 (EGF-like-domain, multiple 6): (TS21, RNA in situ)
- Egr1 (early growth response 1): (TS21, RNA in situ)
- Elavl1 (ELAV like RNA binding protein 1): (TS20, RNA in situ)
- Elob (elongin B): (TS21, RNA in situ) PMID:19334288; (TS21, RNA in situ)
- Emilin1 (elastin microfibril interfacer 1): (TS21, RNA in situ); (TS21, RNA in situ) PMID:19334288
- Enc1 (ectodermal-neural cortex 1): (TS21, RNA in situ)
- Fam53a (family with sequence similarity 53, member A): (TS20, RNA in situ); (TS20, RNA in situ) PMID:19334288
- Fbn2 (fibrillin 2): (TS20, RNA in situ)
- Fbxo30 (F-box protein 30): (TS20, RNA in situ); (TS20, RNA in situ) PMID:19334288
- Fgf15 (fibroblast growth factor 15): (TS20, RNA in situ)
- Fst (follistatin): (TS21, RNA in situ)
- Fus (fused in sarcoma): (TS20, RNA in situ)
- Fyttd1 (forty-two-three domain containing 1): (TS20, RNA in situ)
- Gfra1 (glial cell line derived neurotrophic factor family receptor alpha 1): (TS21, RNA in situ)
- Gja1 (gap junction protein, alpha 1): (TS20, RNA in situ) PMID:21491542; (TS20, RNA in situ)
- Gpd1 (glycerol-3-phosphate dehydrogenase 1 (soluble)): (TS21, RNA in situ) PMID:21491542; (TS21, RNA in situ)
- Gtf2f1 (general transcription factor IIF, polypeptide 1): (TS20, RNA in situ)
- Hoxa10 (homeobox A10): (TS21, RNA in situ) PMID:19334288
- Htra1 (HtrA serine peptidase 1): (TS21, RNA in situ); (TS21, RNA in situ) PMID:19334288
- Id1 (inhibitor of DNA binding 1, HLH protein): (TS21, RNA in situ) PMID:19334288; (TS21, RNA in situ)
- Igfbp2 (insulin-like growth factor binding protein 2): (TS21, RNA in situ); (TS21, RNA in situ) PMID:19334288
- Iqcm (IQ motif containing M): (TS20, RNA in situ)
- Iqgap2 (IQ motif containing GTPase activating protein 2): (TS21, RNA in situ)
- Jag1 (jagged 1): (TS20, RNA in situ) PMID:21491542; (TS20, RNA in situ)
- Kcnab1 (potassium voltage-gated channel, shaker-related subfamily, beta member 1): (TS21, RNA in situ)
- Kpna2 (karyopherin subunit alpha 2): (TS20, RNA in situ)
- Lamb1 (laminin B1): (TS20, RNA in situ) PMID:21491542; (TS20, RNA in situ); 1 more
- Lef1 (lymphoid enhancer binding factor 1): (TS21, RNA in situ)
- Lgals1 (lectin, galactose binding, soluble 1): (TS21, RNA in situ); (TS21, RNA in situ) PMID:19334288
- Lgr5 (leucine rich repeat containing G protein coupled receptor 5): (TS21, RNA in situ)
- Lhx1 (LIM homeobox protein 1): (TS20, RNA in situ); (TS20, RNA in situ) PMID:21491542; 3 more
- Lhx1os (LIM homeobox 1, opposite strand): (TS20, RNA in situ)
- Limd2 (LIM domain containing 2): (TS20, RNA in situ)
- Lix1l (Lix1-like): (TS21, RNA in situ); (TS21, RNA in situ) PMID:19334288
- Loxl1 (lysyl oxidase-like 1): (TS20, RNA in situ)
- Lrrc40 (leucine rich repeat containing 40): (TS20, RNA in situ)
- Ltbp1 (latent transforming growth factor beta binding protein 1): (TS21, RNA in situ); (TS21, RNA in situ) PMID:21491542; 3 more
- Map1b (microtubule-associated protein 1B): (TS21, RNA in situ); (TS21, RNA in situ) PMID:21491542
- Mbtps1 (membrane-bound transcription factor peptidase, site 1): (TS21, RNA in situ)
- Meg3 (maternally expressed 3): (TS21, RNA in situ); (TS21, RNA in situ) PMID:19334288
- Meis1 (Meis homeobox 1): (TS20, RNA in situ)
- Mfap1b (microfibrillar-associated protein 1B): (TS20, RNA in situ)
- Mfap4 (microfibrillar-associated protein 4): (TS21, RNA in situ)
- Msx2 (msh homeobox 2): (TS21, RNA in situ)
- Mtap (methylthioadenosine phosphorylase): (TS20, RNA in situ); (TS20, RNA in situ) PMID:21491542
- Mtch2 (mitochondrial carrier 2): (TS20, RNA in situ) PMID:19334288; (TS20, RNA in situ)
- Mybpc1 (myosin binding protein C, slow-type): (TS21, RNA in situ)
- Nampt (nicotinamide phosphoribosyltransferase): (TS20, RNA in situ); (TS20, RNA in situ) PMID:19334288
- Ncbp2 (nuclear cap binding protein subunit 2): (TS20, RNA in situ)
- Ndufa11 (NADH:ubiquinone oxidoreductase subunit A11): (TS21, RNA in situ)
- Niban1 (niban apoptosis regulator 1): (TS21, RNA in situ)
- Nphp1 (nephronophthisis 1 (juvenile) homolog (human)): (TS21, RNA in situ)
- Npnt (nephronectin): (TS20, RNA in situ) PMID:21491542; (TS20, RNA in situ)
- Npy (neuropeptide Y): (TS20, RNA in situ); (TS20, RNA in situ) PMID:21491542; 2 more
- Nuf2 (NUF2, NDC80 kinetochore complex component): (TS20, RNA in situ); (TS20, RNA in situ) PMID:19334288
- Nusap1 (nucleolar and spindle associated protein 1): (TS20, RNA in situ)
- P4ha1 (procollagen-proline, 2-oxoglutarate 4-dioxygenase (proline 4-hydroxylase), alpha 1 polypeptide): (TS20, RNA in situ)
- Paics (phosphoribosylaminoimidazole carboxylase, phosphoribosylaminoribosylaminoimidazole, succinocarboxamide synthetase): (TS20, RNA in situ); (TS20, RNA in situ) PMID:19334288
- Papss2 (3'-phosphoadenosine 5'-phosphosulfate synthase 2): (TS20, RNA in situ); (TS20, RNA in situ) PMID:21491542
- Pcdh19 (protocadherin 19): (TS20, RNA in situ)
- Pcnt (pericentrin (kendrin)): (TS20, RNA in situ) PMID:21491542; (TS20, RNA in situ) PMID:19334288; 1 more
- Pcyox1 (prenylcysteine oxidase 1): (TS20, RNA in situ)
- Pdgfa (platelet derived growth factor, alpha): (TS21, RNA in situ); (TS21, RNA in situ) PMID:21491542
- Pgam1 (phosphoglycerate mutase 1): (TS20, RNA in situ); (TS20, RNA in situ) PMID:19334288
- Phlda2 (pleckstrin homology like domain, family A, member 2): (TS21, RNA in situ)
- Poldip2 (polymerase (DNA-directed), delta interacting protein 2): (TS20, RNA in situ)
- Prdm1 (PR domain containing 1, with ZNF domain): (TS21, RNA in situ)
- Prpf19 (pre-mRNA processing factor 19): (TS20, RNA in situ)
- Prss23 (serine protease 23): (TS21, RNA in situ)
- Psd2 (pleckstrin and Sec7 domain containing 2): (TS20, RNA in situ)
- Rad23b (RAD23 homolog B, nucleotide excision repair protein): (TS20, RNA in situ)
- Rhoa (ras homolog family member A): (TS20, RNA in situ)
- Riok2 (RIO kinase 2): (TS20, RNA in situ); (TS20, RNA in situ) PMID:19334288
- Ror2 (receptor tyrosine kinase-like orphan receptor 2): (TS21, RNA in situ) PMID:24753105
- Sae1 (SUMO1 activating enzyme subunit 1): (TS20, RNA in situ); (TS20, RNA in situ) PMID:19334288
- Sbspon (somatomedin B and thrombospondin, type 1 domain containing): (TS21, RNA in situ)
- Sema5a (sema domain, seven thrombospondin repeats (type 1 and type 1-like), transmembrane domain (TM) and short cytoplasmic domain, (semaphorin) 5A): (TS21, RNA in situ); (TS21, RNA in situ) PMID:19334288
- Slc27a2 (solute carrier family 27 (fatty acid transporter), member 2): (TS21, RNA in situ); (TS21, RNA in situ) PMID:21491542
- Smarca5 (SNF2 related chromatin remodeling ATPase 5): (TS21, RNA in situ)
- Smoc2 (SPARC related modular calcium binding 2): (TS21, RNA in situ); (TS21, RNA in situ) PMID:19334288
- Smu1 (smu-1 suppressor of mec-8 and unc-52 homolog (C. elegans)): (TS20, RNA in situ); (TS20, RNA in situ) PMID:19334288
- Snrnp70 (small nuclear ribonucleoprotein 70 (U1)): (TS20, RNA in situ) PMID:19334288; (TS20, RNA in situ)
- Sox17 (SRY (sex determining region Y)-box 17): (TS21, RNA in situ); (TS21, RNA in situ) PMID:19334288
- Sparc (secreted acidic cysteine rich glycoprotein): (TS20, RNA in situ)
- Spint2 (serine protease inhibitor, Kunitz type 2): (TS20, RNA in situ)
- Spry2 (sprouty RTK signaling antagonist 2): (TS21, RNA in situ)
- Stc1 (stanniocalcin 1): (TS21, RNA in situ); (TS21, RNA in situ) PMID:19334288
- Svopl (SV2 related protein homolog (rat)-like): (TS20, RNA in situ); (TS20, RNA in situ) PMID:21491542
- Tbx2 (T-box 2): (TS21, RNA in situ); (TS21, RNA in situ) PMID:19334288
- Tdrkh (tudor and KH domain containing protein): (TS21, RNA in situ)
- Tgfb2 (transforming growth factor, beta 2): (TS20, RNA in situ)
- Tgfbi (transforming growth factor, beta induced): (TS21, RNA in situ); (TS20, RNA in situ)
- Tgfbr1 (transforming growth factor, beta receptor I): (TS21, RNA in situ)
- Trim35 (tripartite motif-containing 35): (TS21, RNA in situ)
- Trim47 (tripartite motif-containing 47): (TS21, RNA in situ)
- Tshz3 (teashirt zinc finger family member 3): (TS21, RNA in situ)
- Tubb5 (tubulin, beta 5 class I): (TS20, RNA in situ); (TS20, RNA in situ) PMID:19334288
- Upk3a (uroplakin 3A): (TS21, RNA in situ)
- Usp39 (ubiquitin specific peptidase 39): (TS20, RNA in situ); (TS20, RNA in situ) PMID:19334288
- Vgll3 (vestigial like family member 3): (TS21, RNA in situ)
- Wif1 (Wnt inhibitory factor 1): (TS21, RNA in situ)
- Wnt4 (WNT family member 4): (TS21, RNA in situ)
- Wnt5a (WNT family member 5A): (TS21, RNA in situ)
- Wnt7a (WNT family member 7A): (TS21, RNA in situ)
- Wnt7b (WNT family member 7B): (TS20, RNA in situ); (TS21, RNA in situ)
- Ywhab (tyrosine 3-monooxygenase/tryptophan 5-monooxygenase activation protein, beta polypeptide): (TS20, RNA in situ)
- Zeb2 (zinc finger E-box binding homeobox 2): (TS21, RNA in situ)

Identifier: EMAPA:29158
Parent terms: part of mesonephros of male; part of paramesonephric duct of male
